Organism: Homo sapiens
Source: Harmonizome dataset GeneRIF Biological Term Annotations
Set type: biological term
Association: gene-biological term associations from literature-supported statements describing functions of genes
Measurement: association by literature curation

Genes (355):
ABCC1, ABCG2, ABL1, ADAM12, ADCYAP1, AGAP2, AGK, AKT1, AKT2, ALOX5, AMBRA1, ANP32B, APOA1, APP, AR, ARHGDIA, ARHGDIB, ARHGEF2, ATF1, ATF2, ATG13, ATM, ATR, ATXN10, AURKA,
AURKB, AURKC, AXIN1, BAD, BAG6, BAX, BAZ1B, BCL10, BCL2, BCL2L1, BECN1, BIRC5, BMI1, BORA, BRAF, BTRC, CAMK2D, CAMK2G, CAPN1, CAPN2, CARD11, CASK, CCNB1, CD83, CDC25A,
CDC25B, CDC25C, CDC7, CDCA2, CDK1, CDK11B, CDK16, CDK2, CDK3, CDK4, CDK5, CDK8, CDK9, CDKN1B, CDT1, CEACAM1, CHEK1, CHEK2, CHMP4C, CHRNA7, CHUK, CILK1, CLP1, CNGA1, CRK,
CSNK1A1, CSNK1D, CSNK1G1, CSNK1G2, CSNK2A1, CSNK2A2, CSNK2B, CTBP1, CTBP2, CTNNB1, CTNNBIP1, CTNND1, CYP17A1, DAPK1, DBF4, DCAF1, DCTN1, DDB1, DGKZ, DLC1, DMPK, DNAJB1, DOK1, DRD1, DRD3,
DTL, DYRK1A, DYRK2, E2F1, E2F6, ECT2, EFNB2, EGF, EGFR, EIF2AK2, ELAVL1, EPHB2, ERRFI1, ESR1, EZR, FAM20C, FES, FGFR1, FLII, FLNA, FN3KRP, FOXO1, FRAT1, FYN, GAB2,
GBP2, GRK2, GRK4, GRK5, GRM5, GSK3A, GSK3B, GTF2H1, H2AX, HASPIN, HCK, HDAC6, HIPK2, HSP90AA1, IFNG, IGF1, IGF1R, IKBKB, IKBKE, IKBKG, IL1A, IL1B, IL2, ILK, IPMK,
IRAK1, IRAK4, IRF5, IRS1, ISCU, ITGB1, ITGB3, JADE1, JAK2, KCNQ2, KCNQ3, KCNQ4, KCNQ5, KIF2C, KIT, KRT4, LATS1, LATS2, LCK, LILRB2, LIPE, LRRK2, LTB4R, LTB4R2, MAK,
MAP2K1, MAP2K2, MAP3K10, MAP3K14, MAP3K21, MAP3K5, MAP4K3, MAPK1, MAPK12, MAPK14, MAPK3, MAPK7, MAPK8, MAPK9, MAPKAPK2, MAPKAPK5, MAPT, MARK2, MARK3, MDM2, MINK1, MISP, MTHFR, MTOR, MUC1,
MYC, MYD88, NCOA3, NCOR1, NEDD1, NEK2, NEK9, NEWENTRY, NFKBIA, NGFR, NIN, NOS3, NPM1, NR1D1, NR1H4, NR5A1, NSF, NTRK2, NUCLEOLIN, NUMB, OCLN, OPTN, OXSR1, PAK1, PAK2,
PAK6, PALLD, PARD3, PASK, PAX3, PDGFRB, PDPK1, PDX1, PGK1, PIBF1, PIK3CG, PIM1, PIM2, PIN1, PINK1, PLK1, PLK2, PLK4, PPP1R12A, PPP1R2, PPP2R5C, PREX1, PRICKLE1, PRICKLE2, PRKAA2,
PRKACB, PRKCA, PRKCD, PRKCG, PRKCI, PRKCQ, PRKCZ, PRKD1, PRKDC, PRKG1, PRKN, PRLR, PRP4K, PTEN, PTGFR, PTH1R, PTK2, PTPN11, PTPN23, RAC1, RACK1, RAF1, RARA, RB1, RB1CC1,
RCAN1, RELA, RET, RHOA, RHOT1, RHOT2, ROCK1, RORA, RPA2, RPS6, RPS6KA1, RPS6KA3, RPS6KB1, RPS6KB2, RRN3, SASS6, SEPTIN1, SGK1, SGK3, SH2D2A, SHC1, SIRPA, SKP2, SLC9A1, SLK,
SMARCAL1, SNAI1, SNCA, SNCAIP, SP1, SPAG5, SRC, SRPK1, SRSF2, STAT3, STK11, STK24, SUGT1, SYK, SYT2, TAF1, TAL1, TCF3, TEK, TERF1, TERF2, TERT, TGFB1, TGFBR1, TGFBR2,
TKT, TLR5, TNF, TNK2, TOB1, TP53, TP53BP1, TP53RK, TP73, TPT1, TRPM7, TRPV5, TSC2, TTK, TUBG1, TWIST1, UBR5, ULK1, VASP, VCAM1, VHL, VIM, VRK1, WNK1, WNT1,
YAP1, YBX1, YWHAB, YWHAZ, YY1

Gene set: phosphorylates
